DHH (Homo sapiens): relations recorded in MSigDB transcription factor motif sets

DHH has its expression controlled by E2F1; ETS1; HOXA3; ITGAL; MAZ; PAX2; PPARA; RREB1; SP1; SPI1; SREBF1; SRF; STAT1; STAT4; STAT6; TCF3; TFCP2; VDR; ZEB1.